Gene list: Central Memory CD8+ T Cell Liver Human
Species: Homo sapiens
Database: Enrichr library CellMarker 2024
Set type: marker genes of a cell type
Resource: http://bio-bigdata.hrbmu.edu.cn/CellMarker/

Genes (9):
LEF1, MYC, NOSIP, RCAN3, SELL, SOCS3, TCF7, TIRAP, TSHZ2
